Organism: Drosophila melanogaster
Source: Gene Ontology annotations
Aspect: molecular function
Evidence codes: IEA electronic annotation

Genes annotated directly (1):
- MFS9 (Major Facilitator Superfamily Transporter 9): enables, IEA

GO term: D-glucuronate transmembrane transporter activity
Enables the transfer of D-glucuronate, the D-enantiomer of glucuronate, from one side of a membrane to the other.
Identifier: GO:0042880
Parent terms: is a glucuronate transmembrane transporter activity
